Synovitis
Homo sapiens, Human Phenotype Ontology gene annotations

Identifier: HP:0100769
Parent terms: is a Abnormal synovial membrane morphology

Genes with this phenotype in their diseases (18):
- ANKH (ANKH inorganic pyrophosphate transport regulator): Familial calcium pyrophosphate deposition (ORPHA:1416, occasional)
- ANKRD55 (ankyrin repeat domain 55): Rheumatoid factor-negative polyarticular juvenile idiopathic arthritis (ORPHA:85408, frequent)
- BRAF (B-Raf proto-oncogene, serine/threonine kinase): Noonan syndrome 1 (OMIM:163950)
- CD247 (CD247 molecule): Rheumatoid factor-negative polyarticular juvenile idiopathic arthritis (ORPHA:85408, frequent)
- F8 (coagulation factor VIII): Moderate hemophilia A (ORPHA:169805, occasional); Severe hemophilia A (ORPHA:169802, occasional)
- HYAL1 (hyaluronidase 1): mucopolysaccharidosis type 9 (OMIM:601492, 3/3)
- IL2RA (interleukin 2 receptor subunit alpha): Rheumatoid factor-negative polyarticular juvenile idiopathic arthritis (ORPHA:85408, frequent)
- IL2RB (interleukin 2 receptor subunit beta): Rheumatoid factor-negative polyarticular juvenile idiopathic arthritis (ORPHA:85408, frequent)
- LPIN2 (lipin 2): Majeed syndrome (ORPHA:77297, frequent)
- MAP2K1 (mitogen-activated protein kinase kinase 1): Noonan syndrome 1 (OMIM:163950)
- NOD2 (nucleotide binding oligomerization domain containing 2): Blau syndrome (OMIM:186580); Blau syndrome (ORPHA:90340, very frequent)
- POLR3A (RNA polymerase III subunit A): Wiedemann-Rautenstrauch syndrome (ORPHA:3455, frequent)
- PTPN11 (protein tyrosine phosphatase non-receptor type 11): Noonan syndrome 1 (OMIM:163950)
- PTPN2 (protein tyrosine phosphatase non-receptor type 2): Rheumatoid factor-negative polyarticular juvenile idiopathic arthritis (ORPHA:85408, frequent)
- PTPN22 (protein tyrosine phosphatase non-receptor type 22): Rheumatoid factor-negative polyarticular juvenile idiopathic arthritis (ORPHA:85408, frequent)
- STAT4 (signal transducer and activator of transcription 4): Rheumatoid factor-negative polyarticular juvenile idiopathic arthritis (ORPHA:85408, frequent)
- TNFRSF11B (TNF receptor superfamily member 11b): Familial calcium pyrophosphate deposition (ORPHA:1416, occasional)
- TRAPPC2 (trafficking protein particle complex subunit 2): Spondyloepiphyseal dysplasia tarda (ORPHA:93284)
